Compound: nalmefene
Species: Homo sapiens
Database: DSigDB
Evidence: PubChem bioassay activity

Targets (2):
- ESR1 (estrogen receptor 1): Potency 29.8493 uM
- OPRK1 (opioid receptor kappa 1): IC50 0.5 uM; IC50 0.779 uM
